Organism: Rattus norvegicus
Source: PathWhiz, Enrichment Map gene sets
Note: members projected from human orthologs

Genes (25):
- Pdhb (pyruvate dehydrogenase E1 subunit beta)
- Dhtkd1 (dehydrogenase E1 and transketolase domain containing 1)
- Idh3b (isocitrate dehydrogenase (NAD(+)) 3 non-catalytic subunit beta)
- Cs (citrate synthase)
- Sdhb (succinate dehydrogenase complex iron sulfur subunit B)
- L2hgdh (L-2-hydroxyglutarate dehydrogenase)
- Aco1 (aconitase 1)
- Suclg1 (succinate-CoA ligase GDP/ADP-forming subunit alpha)
- Sdha (succinate dehydrogenase complex flavoprotein subunit A)
- Dld (dihydrolipoamide dehydrogenase)
- Idh2 (isocitrate dehydrogenase (NADP(+)) 2)
- Glud1 (glutamate dehydrogenase 1)
- Mpc1 (mitochondrial pyruvate carrier 1)
- Gls2 (glutaminase 2)
- Dlst (dihydrolipoamide S-succinyltransferase)
- Fh (fumarate hydratase)
- Idh1 (isocitrate dehydrogenase (NADP(+)) 1)
- Sdhc (succinate dehydrogenase complex subunit C)
- Idh3a (isocitrate dehydrogenase (NAD(+)) 3 catalytic subunit alpha)
- Pc (pyruvate carboxylase)
- Suclg2 (succinate-CoA ligase GDP-forming subunit beta)
- Sdhd (succinate dehydrogenase complex subunit D)
- Aco2 (aconitase 2)
- Idh3g (isocitrate dehydrogenase (NAD(+)) 3 non-catalytic subunit gamma)
- Dlat (dihydrolipoamide S-acetyltransferase)

Pathway: The Oncogenic Action of L-2-Hydroxyglutarate in Hydroxyglutaric aciduria
Identifier: PW002451
